Gene set: STEAP3-AS1
Species: Homo sapiens
Database: Enrichr library lncHUB lncRNA Co-Expression
Set type: genes whose expression correlates most with the named gene across public RNA-seq samples
Resource: https://amp.pharm.mssm.edu/lnchub/

Genes (100):
A1CF, ABCB11, ABCB4, ABCG5, ABCG8, ACOT12, ACSM5, ADH1A, ADH4, ADH6, ADRA1A, AFM, AKR1D1, APOA5, APOF, ARG1, ARID3C, C1RL, C6, C8A, C8B, C9, CFHR4, CIDEB, CPB2,
CPN2, CYP2B6, CYP2C18, CYP2C19, CYP2C8, CYP2C9, CYP4A22, CYP4F2, CYP8B1, DHODH, DPYD, F11, F12, F7, F9, FETUB, FRRS1, GBP7, GCKR, GDF2, GPLD1, GYS2, HAO1, HP, HPR,
HPX, HSD17B13, INHBC, ITIH4, KLKB1, LPA, LRG1, MAT1A, MBL2, MIP, MTHFD1, MTTP, MYO1B, NAT2, OIT3, OTC, PIPOX, PLG, PLGLB1, PLGLB2, PON1, PON3, PROZ, RDH16, SAA4,
SARDH, SERPINA10, SERPINA11, SERPINA4, SLC10A1, SLC13A5, SLC16A13, SLC22A1, SLC25A15, SLC25A47, SLC27A5, SLC2A2, SLC35C1, SLC35D1, SLC38A4, SLCO1B1, SRD5A1, STEAP3, TDO2, TFR2, TTC36, TTPA, TTPAL, UGT2B10, UROC1
